Organism: Homo sapiens
Source: Harmonizome dataset GO Molecular Function Annotations 2025
Set type: molecular function
Association: gene-molecular function associations from curated gene annotations
Measurement: association by literature curation

Genes (15):
- ARHGEF7 (Rho guanine nucleotide exchange factor 7)
- BRAF (B-Raf proto-oncogene, serine/threonine kinase)
- MAP2K1 (mitogen-activated protein kinase kinase 1)
- MAP2K2 (mitogen-activated protein kinase kinase 2)
- MAP2K3 (mitogen-activated protein kinase kinase 3)
- MAP2K4 (mitogen-activated protein kinase kinase 4)
- MAP2K5 (mitogen-activated protein kinase kinase 5)
- MAP2K6 (mitogen-activated protein kinase kinase 6)
- MAP2K7 (mitogen-activated protein kinase kinase 7)
- MAP3K9 (mitogen-activated protein kinase kinase kinase 9)
- MAPK10 (mitogen-activated protein kinase 10)
- MAPK14 (mitogen-activated protein kinase 14)
- MAPKAPK3 (MAPK activated protein kinase 3)
- MAPKAPK5 (MAPK activated protein kinase 5)
- SBK2 (SH3 domain binding kinase family member 2)

Gene set: MAP kinase kinase activity
Catalysis of the concomitant phosphorylation of threonine (T) and tyrosine (Y) residues in a Thr-Glu-Tyr (TEY) thiolester sequence in a MAP kinase (MAPK) substrate. (Gene Ontology, GO_0004708)
Link: http://amigo.geneontology.org/amigo/term/GO:0004708
